Organism: Homo sapiens
Source: CellMarker 2.0
Tissue: Colon
Condition: Colon Cancer

Marker genes (1):
- CD163 (CD163 molecule): experiment (PMID 35221332)

Cell type: M2 macrophage, Colon, Colon Cancer
Cell Ontology: CL:0000890
Papers: Single-cell transcriptomic profiling unravels the adenoma-initiation role of protein tyrosine kinases during colorectal tumorigenesis. Signal transduction and targeted therapy 2022 (PMID 35221332)
